# Hepatitis C virus genotype 3 E2 protein

Organism: Homo sapiens
Source: Enrichr library Virus-Host PPI P-HIPSTer 2020
Set type: human proteins that interact, or are predicted to interact, with a virus or viral protein
Resource: http://phipster.org/

Genes (11):
- IGSF9 (immunoglobulin superfamily member 9)
- STAT1 (signal transducer and activator of transcription 1)
- TRGV3 (T cell receptor gamma variable 3)
- GRB2 (growth factor receptor bound protein 2)
- MDM2 (MDM2 proto-oncogene)
- BRCA1 (BRCA1 DNA repair associated)
- CTLA4 (cytotoxic T-lymphocyte associated protein 4)
- ESR1 (estrogen receptor 1)
- RB1 (RB transcriptional corepressor 1)
- SRC (SRC proto-oncogene, non-receptor tyrosine kinase)
- ATM (ATM serine/threonine kinase)
